utilization of nitrogen source: decreased rate (gamma-aminobutyric acid | glutamate(1-))
Saccharomyces cerevisiae S288C, Saccharomyces Genome Database phenotype annotations

Parent terms: is a utilization of nitrogen source: decreased rate

Genes whose perturbation gives this phenotype (3):
- UGA1 (4-aminobutyrate transaminase): null, classical genetics PMID:3888627
- UGA2 (succinate-semialdehyde dehydrogenase (NAD(P)(+))): null, classical genetics PMID:3888627
- UGA3 (Uga3p): null, classical genetics PMID:3888627
